# sphingolipid binding

Organism: Canis lupus familiaris
Source: Gene Ontology annotations
Aspect: molecular function
Evidence codes: IEA electronic annotation

Binding to a sphingolipid, a class of lipids containing the long-chain amine diol sphingosine or a closely related base (a sphingoid).

Genes annotated directly (2):
- TRAF2 (TNF receptor associated factor 2): enables, IEA
- CERKL (ceramide kinase like): enables, IEA

Further genes annotated to more specific terms (10):
LAMA1, EPDR1, CPTP, GLTPD2, RTN4R, CLIP3, PSAP, GLTP, PLEKHA8, CLN8

Identifier: GO:0046625
Parent terms: is a lipid binding
Child terms with annotated genes: glycosphingolipid binding (6); ceramide binding (9)
